Organism: Homo sapiens
Source: ChEA3 tissue library, urinary
Content: genes co-expressed with the factor in samples of this tissue

Co-expressed genes (300):
ZNF562, HLA-DQA1, SIDT1, POU5F2, FSIP2, FRK, B4GALNT2, TIGD1, TET2, KYNU, ZNF493, DDHD1, POC1B, CYP3A5, ERVW-1, ADAM32, SZT2, ZNF440, EFCAB3, APOL4, INTU, GCSAML, AAK1, SPATA31G1, RABGAP1L,
FAM228B, SPDYE16, ELK4, ADGB, ATP9B, ANKMY1, FNTA, NOPCHAP1, LCLAT1, FAM241A, ZNF480, ODF2L, ACP6, CYB5R4, RP11-332O19.2, SERINC5, NXNL2, TMC7, ZNF528, POLR2J2, RP11-420A21.1, IKZF2, TRIM4, ZC3H11D, RP11-124L9.2,
AC009060.1, VPS13B, ZNF321P, NF1, NPAP1, OMG, GSTO2, AKR1B15, TPM3P9, TMEM154, DGKH, SHISA9, RP1-76C18.1, ZNF37A, MTRFR, CCDC125, NEDD4, DLEU1, TSHZ2, SMG1, ZNF611, PRDM7, ZNF91, ZNF439, CRACR2A,
KIAA1328, ARID1B, KPNA5, CCSER1, SPDYE10, RP11-393I2.2, GSDMB, RP11-47I22.4, RP11-453N18.1, MCTP2, CCDC90B, AC073333.1, ALPK1, LCOR, SDR42E1, SPG11, BRAF, PGBD2, ZNF846, KMT2C, ZNF471, CCDC83, ALG11, TCAF2, ZNF292,
RP11-188C12.2, ZNF708, RP5-1049G16.4, RP11-274B21.1, TECRL, SFT2D2, ZNF626, RPAP2, PUS7L, ASTN2, CCDC169, BCAS3, WDPCP, CCDC144A, ARHGAP32, SCART1, RNASEL, TFPI, PGAP1, AHR, SPATA6L, CFLAR, IGFL4, FBXO15, INO80C,
USP15, RPL9P30, NFX1, NADSYN1, ZNF561, SLC68A2P, UGGT2, ADAMTSL3, USF3, CFAP69, AL023806.1, ZNF75BP, ZNF280D, MLANA, TRIM38, RASEF, ARFGEF3, KLF8, NDUFS5P1, USP31, SLFN12L, ANKRD20A19P, CRIPTOP5, SPTLC3, ZNF37BP,
CYP19A1, TPH2, MAST4, PEAK1, LCN15, EFCAB5, DDX18P5, RP11-484L7.2, ZNF808, UNC80, EFHC1, TBX3, ZNF799, RP11-22B10.3, BNIP3P25, USP34, ZNF430, SLC22A25, RP11-124L9.1, ARAP2, RDH16, ZDHHC15, FER1L4, KRABD5, BAZ2B,
RP11-454F8.2, EMP2, VPS13C, TRIM66, PSMD10P1, ZNF160, TTC6, FRYL, ZSCAN30, CCDC122, SULT1B1, RP1-315G1.1, STK31, CDKL5, NFAT5, RP11-507K12.1, ZNF780A, FGF13, NAPG, TANC2, ETV6, LIMD1, ZNF552, PFN1P2, TMEM212,
ACTR3C, CHRM5, TMC2, MIPOL1, DDI2, CACNA1D, RC3H1, HSD17B2, LPP, SLX4IP, MRTFB, SGPL1, SCAF11, ATP8B1, ASH1L, BNIP3P42, RP11-56B16.1, INPP4B, NIPAL2, TMEM182, LINS1, SRD5A1, ZNF33BP1, ALOX12P2, KLRD1,
ZNF429, ZFC3H1, ZNF670-ZNF695, TRAPPC3L, ACOXL, ST3GAL5, SYNRG, RP11-1023L17.1, SHC4, ZNF333, ACSBG1, GDAP2, CCDC30, AC006461.2, AVL9, BNIP3P8, RP11-829H16.5, SPDYE8, FRY, INTS6, TEX9, RP11-705C15.2, ZNF571, AP002962.1, VPS13D,
ARID2, C4BPB, EPPIN, CYP4Z2P, XAF1, CYB5R2, ESR2, AL136097.1, ATF7IP2, MR1, AC091492.2, SACK1F, CASP10, MTCYBP3, KB-1562D12.2, IKBKB, TPRXL, MTND5P32, ZNF736, ZNF519, AC007000.10, STK33, TRAK1, ENTPD3, RP11-631M21.7,
GADL1, MAK, RP11-749H20.3, RP11-255H23.2, CENPUP2, AGO4, MTCYBP23, KRR1P1, ZNF264, TC2N, ERCC6, POF1B, RP11-351O1.4, ZNF587B, FAM47E, CATSPERB, ZNF836, IKZF3, GS1-124K5.2, ARHGAP15, KARS1P1, ACSF3, PRDM2, ABCA9, ZNF81

Transcription factor: REL (REL proto-oncogene, NF-kB subunit)
